Gene list: ubiquitin-like protein ligase activity
Species: Homo sapiens
Database: Harmonizome dataset GO Molecular Function Annotations 2015
Description: Catalysis of the transfer of ubiquitin from one protein to another via the reaction X-SCP + Y --> Y-SCP + X, where both X-SCP and Y-SCP are covalent linkages. SCP represents a small conjugating protein. (Gene Ontology, GO_0019787)
Link: http://amigo.geneontology.org/amigo/term/GO:0061659
Set type: molecular function

Genes (72):
- AKTIP (AKT interacting protein)
- AMFR (autocrine motility factor receptor)
- ANAPC11 (anaphase promoting complex subunit 11)
- BFAR (bifunctional apoptosis regulator)
- BRAP (BRCA1 associated protein)
- CBLC (Cbl proto-oncogene C)
- CDC34 (cell division cycle 34, ubiquitin conjugating enzyme)
- COP1 (COP1 E3 ubiquitin ligase)
- FANCL (FA complementation group L)
- HLTF (helicase like transcription factor)
- ITCH (itchy E3 ubiquitin protein ligase)
- MDM2 (MDM2 proto-oncogene)
- MYLIP (myosin regulatory light chain interacting protein)
- NEDD4 (NEDD4 E3 ubiquitin protein ligase)
- PDZD4 (PDZ domain containing 4)
- PDZRN3 (PDZ domain containing ring finger 3)
- PDZRN4 (PDZ domain containing ring finger 4)
- PIAS1 (protein inhibitor of activated STAT 1)
- PIAS2 (protein inhibitor of activated STAT 2)
- PIAS4 (protein inhibitor of activated STAT 4)
- PPIL2 (peptidylprolyl isomerase like 2)
- PRKN (parkin RBR E3 ubiquitin protein ligase)
- PRPF19 (pre-mRNA processing factor 19)
- RBX1 (ring-box 1)
- RC3H1 (ring finger and CCCH-type domains 1)
- RFFL (ring finger and FYVE like domain containing E3 ubiquitin protein ligase)
- RNF111 (ring finger protein 111)
- RNF115 (ring finger protein 115)
- RNF121 (ring finger protein 121)
- RNF126 (ring finger protein 126)
- RNF175 (ring finger protein 175)
- RNF34 (ring finger protein 34)
- RNF41 (ring finger protein 41)
- SIAH1 (siah E3 ubiquitin protein ligase 1)
- SMURF1 (SMAD specific E3 ubiquitin protein ligase 1)
- STUB1 (STIP1 homology and U-box containing protein 1)
- SYVN1 (synoviolin 1)
- TOPORS (TOP1 binding arginine/serine rich protein, E3 ubiquitin ligase)
- TRIM32 (tripartite motif containing 32)
- TRIM37 (tripartite motif containing 37)
- UBE2A (ubiquitin conjugating enzyme E2 A)
- UBE2B (ubiquitin conjugating enzyme E2 B)
- UBE2C (ubiquitin conjugating enzyme E2 C)
- UBE2F (ubiquitin conjugating enzyme E2 F (putative))
- UBE2G1 (ubiquitin conjugating enzyme E2 G1)
- UBE2G2 (ubiquitin conjugating enzyme E2 G2)
- UBE2H (ubiquitin conjugating enzyme E2 H)
- UBE2I (ubiquitin conjugating enzyme E2 I)
- UBE2J1 (ubiquitin conjugating enzyme E2 J1)
- UBE2J2 (ubiquitin conjugating enzyme E2 J2)
- UBE2K (ubiquitin conjugating enzyme E2 K)
- UBE2M (ubiquitin conjugating enzyme E2 M)
- UBE2N (ubiquitin conjugating enzyme E2 N)
- UBE2NL (ubiquitin conjugating enzyme E2 N like (gene/pseudogene))
- UBE2O (ubiquitin conjugating enzyme E2 O)
- UBE2R2 (ubiquitin conjugating enzyme E2 R2)
- UBE2S (ubiquitin conjugating enzyme E2 S)
- UBE2T (ubiquitin conjugating enzyme E2 T)
- UBE2U (ubiquitin conjugating enzyme E2 U)
- UBE2V2 (ubiquitin conjugating enzyme E2 V2)
- UBE2W (ubiquitin conjugating enzyme E2 W)
- UBE2Z (ubiquitin conjugating enzyme E2 Z)
- UBE3A (ubiquitin protein ligase E3A)
- UBE4A (ubiquitination factor E4A)
- UBE4B (ubiquitination factor E4B)
- UBOX5 (U-box domain containing 5)
- UBR5 (ubiquitin protein ligase E3 component n-recognin 5)
- UHRF1 (ubiquitin like with PHD and ring finger domains 1)
- UHRF2 (ubiquitin like with PHD and ring finger domains 2)
- VHL (von Hippel-Lindau tumor suppressor)
- ZNRF1 (zinc and ring finger 1)
- ZNRF2 (zinc and ring finger 2)
